H3K4me3 K562 hg19 (part 2 of 2)
Homo sapiens, Enrichr library ENCODE Histone Modifications 2015

Set type: genes marked by a histone modification in a cell type, from ChIP-seq
Resource: http://genome.ucsc.edu/ENCODE/downloads.html

Genes, continued:
METTL4, MFAP3, MFNG, MFSD1, MFSD6, MGAT2, MGAT5B, MGC12916, MGC16275, MGC2752, MGC2889, MGST3, MIA3, MIAT, MIB2, MICAL1, MICAL3, MICOS13, MICU3, MIDEAS, MIER1, MIER2, MIF4GD, MIGA2, MIIP,
MIMS1, MINPP1, MIR10A, MIR1207, MIR1208, MIR1248, MIR1281, MIR1292, MIR1307, MIR144, MIR145, MIR1469, MIR1470, MIR17, MIR17HG, MIR181A2HG, MIR18A, MIR191, MIR21, MIR210HG, MIR2110, MIR212, MIR3124, MIR3143, MIR3184,
MIR3189, MIR3193, MIR320A, MIR330, MIR3613, MIR3651, MIR3652, MIR3656, MIR3661, MIR3665, MIR3678, MIR3687, MIR3688-1, MIR3688-2, MIR372, MIR3936HG, MIR3960, MIR423, MIR4252, MIR4256, MIR4453, MIR4470, MIR4479, MIR4492, MIR4497,
MIR4505, MIR4518, MIR4519, MIR4523, MIR4530, MIR4638, MIR4651, MIR4664, MIR4665, MIR4683, MIR4687, MIR4754, MIR4767, MIR4784, MIR4787, MIR4797, MIR484, MIR574, MIR591, MIR636, MIR638, MIR648, MIR933, MIRLET7I, MKKS,
MKLN1, MKRN3, MKS1, MLF1, MLF2, MLL4, MLNR, MLST8, MMP11, MMP19, MMP28, MMS19, MMUT, MNS1, MNX1-AS1, MOAP1, MOB1B, MOB2, MOB3B, MOCS2, MOK, MON1A, MON1B, MORC1, MORN2,
MOSMO, MPC2, MPDU1, MPHOSPH8, MPI, MPLKIP, MPPE1, MPST, MPZL3, MRE11, MRI1, MRM2, MRM3, MRNIP, MROH8, MRPL14, MRPL2, MRPL20, MRPL21, MRPL24, MRPL28, MRPL33, MRPL39, MRPL4, MRPL43,
MRPL45, MRPL47, MRPL48, MRPL49, MRPL53, MRPL57, MRPL9, MRPS11, MRPS12, MRPS15, MRPS18C, MRPS21, MRPS27, MRPS28, MRPS7, MRTFA, MRTFB, MS4A13, MSH3, MSH4, MST1R, MT1DP, MT1F, MT1X, MT2A,
MTERF4, MTF1, MTFR1, MTFR2, MTG2, MTHFD1, MTHFD2L, MTHFS, MTIF2, MTMR10, MTMR12, MTMR2, MTMR4, MTMR6, MTMR9, MTMR9LP, MTRF1, MTRF1L, MTRFR, MTX1, MUC4, MUS81, MUTYH, MVB12A, MVD,
MVP, MX1, MXD4, MXI1, MYBPHL, MYCBP, MYCBP2, MYD88, MYEF2, MYH14, MYH7B, MYL12A, MYL6B, MYL9, MYNN, MYO1D, MYO5A, MYO5B, MYO6, MYO9A, MYO9B, MYOF, MYORG, MYRIP, MYZAP,
MZT1, MZT2A, MZT2B, N4BP2, NAA35, NAA38, NAA60, NAA80, NAALAD2, NACA4P, NADSYN1, NAF1, NAGK, NAGLU, NAGPA, NALF1, NANP, NAP1L1, NAP1L4, NAPEPLD, NARF, NAT9, NATD1, NAV1, NAXE,
NBEA, NBPF1, NBPF11, NBPF3, NBR1, NBR2, NCAPD2, NCAPD3, NCAPH, NCDN, NCK1, NCKAP5L, NCLN, NCOA2, NCOA5, NCOA7, NCR1, NCR3LG1, NCSTN, NDC80, NDE1, NDRG1, NDUFA11, NDUFA2, NDUFAF1,
NDUFAF2, NDUFAF3, NDUFAF5, NDUFAF7, NDUFAF8, NDUFB11, NDUFB3, NDUFB5, NDUFB9, NDUFS3, NDUFS4, NDUFS7, NDUFS8, NDUFV3, NEBL, NECAB1, NECAP1, NEDD4, NEFH, NEK10, NEK2, NEK8, NEK9, NELFB, NELFCD,
NEMF, NEMP2, NEO1, NEURL3, NEURL4, NFATC2, NFATC4, NFE2L3, NFIA, NFKB1, NFKBIB, NFKBIZ, NFS1, NFYA, NGDN, NGLY1, NHEJ1, NHERF1, NICN1, NICOL1, NIF3L1, NIN, NINJ2, NINL, NIPA1,
NIPA2, NIPAL1, NIPAL3, NIPBL, NIPSNAP2, NIPSNAP3A, NIPSNAP3B, NKAIN1, NKAPD1, NKD1, NKD2, NKRF, NKX2-3, NKX2-8, NKX3-1, NLRP14, NLRX1, NME4, NME6, NMNAT1, NMRAL1, NMRK1, NMT1, NNMT, NNT,
NOL10, NOL3, NOL7, NOL8, NONO, NOP14-AS1, NOP53, NOP9, NOS1AP, NOTCH1, NOTCH2NLA, NOTUM, NPAS3, NPAT, NPC1, NPEPPS, NPHP1, NPL, NPM3, NPR1, NPRL2, NPY1R, NR2F6, NR3C2, NRAS,
NRCAM, NRG2, NRM, NRP2, NRSN2, NSD3, NSMAF, NSMCE2, NSUN3, NT5DC1, NT5DC3, NTAN1, NTHL1, NTPCR, NUAK2, NUBP1, NUBP2, NUCB2, NUDT1, NUDT15, NUDT16, NUDT16L1, NUDT17, NUDT18, NUDT2,
NUDT21, NUDT5, NUDT6, NUDT8, NUP133, NUP153, NUP160, NUP188, NUP62, NUP93, NUS1, NXN, NXNL2, NXPH1, OAF, OAS2, OAS3, OASL, OBSL1, OCA2, OCEL1, OCRL, ODAD4, ODF2L, OGFR,
OLFM2, OLFML3, OPHN1, OPRL1, OPTN, OR2L13, OR4N5, OR8B8, OR8G2P, ORAI1, ORC2, ORMDL1, ORMDL3, OSBPL11, OSBPL1A, OSBPL5, OSGEP, OSMR, OSTF1, OTUD5, OTUD6B, OTULIN, OTULINL, OVOL2, OXA1L,
OXCT1, OXGR1, OXSM, OXSR1, P2RX6, P3H3, P4HA2, PAAF1, PABPC4L, PACRGL, PACS2, PACSIN1, PACSIN3, PAF1, PAGE4, PAGR1, PAICS, PAIP1, PAIP2B, PAK1IP1, PALB2, PALD1, PALM3, PALS1, PALS2,
PAN3-AS1, PANK2, PANK4, PANX2, PAPOLA, PAPSS1, PAQR5, PAQR8, PARD3B, PARD6B, PARK7, PARP10, PARP14, PARP16, PARS2, PASK, PATL1, PATZ1, PAX2, PAXBP1-AS1, PAXIP1, PAXX, PBDC1, PBLD, PBRM1,
PBX1, PBX4, PBXIP1, PC, PCBP1, PCCA, PCDH1, PCDH9, PCDHB14, PCDHB15, PCDHGA1, PCDHGA10, PCDHGA3, PCDHGA4, PCDHGA7, PCDHGB1, PCDHGB2, PCDHGB3, PCDHGB5, PCED1B, PCGF1, PCGF3, PCIF1, PCNX3, PCSK4,
PCSK6, PCSK7, PCYOX1, PCYOX1L, PCYT1B, PDAP1, PDCD1, PDCD10, PDCL3, PDE1C, PDE4A, PDE5A, PDE6D, PDE7A, PDE8A, PDGFB, PDHB, PDIK1L, PDK2, PDK3, PDK4, PDLIM3, PDP1, PDZD7, PDZD9,
PEAK1, PEAK3, PECR, PEF1, PEG10, PELI2, PELP1, PEMT, PER2, PES1, PET100, PEX1, PEX11B, PEX11G, PEX12, PEX13, PEX16, PEX26, PEX7, PFN1, PFN2, PFN4, PGAP1, PGAP3, PGAP6,
PGBD2, PGLS, PGM2L1, PHB1, PHC1, PHF11, PHF19, PHF8, PHKA1, PHKA2, PHKG2, PHLDA1, PHLDA2, PHTF1, PHTF2, PI4KA, PI4KB, PIAS3, PIAS4, PIBF1, PIDD1, PIF1, PIGA, PIGB, PIGG,
PIGK, PIGO, PIGP, PIGS, PIGV, PIGX, PIGY, PIH1D2, PIK3CA, PIK3CG, PIK3R2, PILRB, PIM3, PIP4K2B, PIP5KL1, PIR, PITHD1, PITPNA, PITPNB, PITPNC1, PITX3, PKD1, PKD2L2, PKIA, PKIG,
PKN3, PKP2, PLA2G12B, PLA2G15, PLA2G4C, PLAA, PLAAT1, PLAAT3, PLAAT4, PLAG1, PLAGL2, PLAU, PLBD1, PLBD2, PLCB4, PLCD3, PLCG2, PLCL1, PLCL2, PLCXD2, PLD2, PLEC, PLEKHA2, PLEKHB2, PLEKHG2,
PLEKHG3, PLEKHG6, PLEKHH1, PLEKHM1P1, PLEKHM3, PLEKHO1, PLIN5, PLK3, PLK4, PLLP, PLOD1, PLOD2, PLOD3, PLPP1, PLS1, PLSCR3, PLSCR4, PLXNA3, PM20D1, PMM2, PMPCA, PMS1, PMS2, PMS2P1, PMS2P5,
PMVK, PNISR, PNMA8A, PNPLA3, PNPLA4, PNPLA7, PNRC2, POC1A, POC1B, POC1B-GALNT4, POC5, PODXL, POFUT1, POLA1, POLB, POLD4, POLDIP2, POLE4, POLG, POLH, POLK, POLL, POLM, POLQ, POLR1B,
POLR1H, POLR2D, POLR2J, POLR2J2, POLR2J3, POLR2K, POLR3C, POLR3D, POLR3E, POLR3F, POLR3G, POLRMT, POMP, PON3, POP4, POP5, POPDC1-AS1, PORCN, PPARA, PPDPF, PPFIA3, PPFIBP1, PPFIBP2, PPIL1, PPIL3,
PPIL6, PPM1J, PPM1M, PPME1, PPP1R12A, PPP1R35, PPP1R37, PPP1R3D, PPP1R3F, PPP1R42, PPP1R9B, PPP2CB, PPP2R3B, PPP2R3C, PPP2R5A, PPP2R5B, PPP2R5D, PPP3CA, PPP3CA-DT, PPP3R1, PPP4C, PPP4R1, PPP4R3B, PPP6R1, PPP6R3,
PPT1, PPWD1, PQBP1, PRC1, PRDM1, PRDM10-DT, PRDX5, PRDX6, PRELID1, PRELID2, PREPL, PREX2, PRICKLE1, PRIM2, PRKAA1, PRKACB, PRKAG2, PRKAR1B, PRKD1, PROS1, PROSER2, PROSER3, PRP4K, PRPF31, PRPF38B,
PRPF4, PRR19, PRR29, PRR5-ARHGAP8, PRR7, PRSS57, PRTFDC1, PRXL2B, PRXL2C, PSCA, PSENEN, PSMA2, PSMA3-AS1, PSMA7, PSMB2, PSMB5, PSMC3IP, PSMC4, PSMC5, PSMD13, PSMD14, PSMD3, PSMD5, PSME1, PSME3,
PSMG3, PSMG3-AS1, PSPC1, PSRC1, PTBP2, PTCD2, PTCH2, PTDSS1, PTENP1, PTGER1, PTGER4, PTGES, PTGES2, PTGFRN, PTGR3, PTGS2, PTH2R, PTMS, PTPDC1, PTPMT1, PTPN14, PTPN21, PTPN22, PTPN23, PTPN6,
PTPRK, PTRH1, PTS, PUF60, PURB, PUS7, PWP2, PWWP2B, PXDC1, PXYLP1, PYGO2, PYROXD2, QNG1, QSER1, QSOX1, QTGAL, QTRT2, RAB11A, RAB11FIP3, RAB12, RAB13, RAB15, RAB1B, RAB20, RAB21,
RAB22A, RAB24, RAB27B, RAB2B, RAB32, RAB33B, RAB36, RAB38, RAB39A, RAB3B, RAB3D, RAB40C, RAB43, RAB4B, RAB4B-EGLN2, RAB6B, RAB6D, RABEP2, RABEPK, RABGGTA, RABL2A, RABL2B, RABL3, RAD17, RAD21-AS1,
RAD51, RAD51AP2, RAD9A, RADX, RAET1G, RAET1K, RAI1, RALGAPA1, RALGAPA2, RALGAPB, RALGPS1, RALY, RANBP1, RANGAP1, RAP1GAP, RAP2A, RAP2C, RAPGEF3, RAPH1, RARB, RARG, RARS2, RASA1, RASA2, RASGRP2,
RASL10B, RASL11B, RASSF5, RASSF6, RASSF7, RAVER1, RAVER2, RB1CC1, RBFOX2, RBIS, RBKS, RBM10, RBM26, RBM27, RBM33, RBM34, RBM38, RBM42, RBM4B, RBM7, RBMS1, RBMX2, RBPMS2, RBX1, RC3H2,
RCBTB1, RCHY1, RCN2, RCN3, RCOR1, RCOR2, RCOR3, RDH13, RDM1, RECQL, RECQL4, REEP2, RELA, RELB, RELCH, RELL1, RER1, REV1, REV3L, REXO1, RFC2, RFC4, RFK, RFPL3S, RFT1,
RFTN1, RFX7, RGL1, RGL2, RGS16, RGS2, RGS9, RHCG, RHEB, RHNO1, RHOA, RHOBTB1, RHOC, RHOQ, RHPN1, RHPN1-AS1, RIBC1, RIC1, RIC8B, RIGI, RILPL1, RIMKLB, RIMS3, RING1, RITA1,
RLN3, RMND1, RMND5A, RNASEH1, RNASEH1-DT, RNASEH2A, RNASEH2B, RNASET2, RND1, RNF103-CHMP3, RNF123, RNF144B, RNF145, RNF146, RNF157, RNF166, RNF167, RNF170, RNF181, RNF19B, RNF20, RNF215, RNF217-AS1, RNF224, RNF25,
RNF34, RNF38, RNF4, RNF40, RNF43, RNF5P1, RNGTT, RNPEPL1, RNPS1, RNU11, RO60, ROCK1P1, ROGDI, ROM1, ROMO1, ROPN1L, RORB, RPA1, RPAP1, RPAP2, RPAP3, RPF2, RPIA, RPL15, RPL23AP7,
RPL23AP82, RPL26L1, RPL27A, RPL32P3, RPL4, RPL41, RPP25L, RPP40, RPPH1, RPRD1A, RPRD1B, RPRD2, RPRM, RPRML, RPS10, RPS10-NUDT3, RPS19, RPS2, RPS21, RPS23, RPS27L, RPS5, RPS6KA4, RPS6KA5, RPS6KB1,
RPS8, RPS9, RPUSD1, RPUSD4, RRAGC, RRBP1, RRM2, RRM2B, RRP7A, RSAD2, RSL1D1, RSPH3, RSPRY1, RSU1, RTBDN, RTEL1, RTEL1-TNFRSF6B, RTKN2, RTL6, RTL8A, RTL8C, RTN4R, RTTN, RUNDC1, RUNDC3A,
RUSC1-AS1, RWDD1, RWDD2A, RWDD3, RWDD4, RYBP, RYK, S100A1, S100A13, S100A6, S100Z, S1PR5, SAC3D1, SAMD12, SAMD13, SAMD14, SAMD9, SAMM50, SAMTOR, SANBR, SAP30BP, SARNP, SARS2, SASS6, SAT1,
SAT2, SAXO6, SCAMP1, SCAMP2, SCAMP4, SCARNA16, SCCPDH, SCG3, SCG5, SCIN, SCML1, SCN1B, SCN3B, SCN5A, SCNM1, SCPEP1, SCRN3, SCRT2, SCUBE3, SCYL2, SCYL3, SDC1, SDF2, SDHAF4, SDHAP1,
SDHAP2, SDHAP3, SDHC, SDHD, SDK1, SDR42E1, SEC11A, SEC16A, SEC22C, SEC23A, SEC23B, SEC24B, SEC24C, SEC61A2, SECISBP2, SELENBP1, SELENOI, SELENOM, SELENOT, SEMA3C, SEMA3F, SEMA4B, SEMA4F, SEMA6C, SENP2,
SENP3, SENP3-EIF4A1, SEPSECS, SEPTIN7P2, SEPTIN9, SERAC1, SERF2, SERHL2, SERINC3, SERPINE1, SERTAD3, SESN1, SESTD1, SETD6, SETD7, SETD9, SETMAR, SF3A2, SF3B2, SF3B6, SFI1, SFR1, SFSWAP, SFT2D1, SFXN2,
SFXN3, SGCB, SGF29, SGK3, SGO1, SGSM1, SH2B1, SH2D1A, SH2D1B, SH3BGR, SH3BGRL3, SH3GLB1, SH3KBP1, SH3PXD2B, SH3RF2, SHBG, SHC1, SHFL, SHISA5, SHKBP1, SHOC2, SHOX2, SHPK, SHPRH, SHROOM1,
SIAH1, SIDT2, SIMC1, SIPA1L3, SIRAL1, SIRT2, SIRT4, SIRT5, SIX4, SIX5, SKIC8, SKIDA1, SLAIN1, SLAIN2, SLAMF6, SLC12A5, SLC12A9, SLC15A4, SLC16A10, SLC16A13, SLC16A5, SLC16A6, SLC17A5, SLC18B1, SLC20A2,
SLC22A15, SLC22A23, SLC22A5, SLC25A11, SLC25A14, SLC25A16, SLC25A19, SLC25A32, SLC25A4, SLC25A44, SLC25A46, SLC25A53, SLC25A6, SLC26A2, SLC26A5, SLC26A6, SLC27A6, SLC29A1, SLC2A1, SLC2A10, SLC2A13, SLC2A4, SLC2A6, SLC2A8, SLC30A3,
SLC30A6, SLC31A1, SLC35A1, SLC35A2, SLC35A3, SLC35A4, SLC35B1, SLC35D4, SLC35E1, SLC35E2A, SLC35E2B, SLC35F2, SLC35F3, SLC35F5, SLC35G2, SLC37A1, SLC38A12, SLC38A6, SLC38A9, SLC39A13, SLC43A2, SLC43A3, SLC44A1, SLC4A11, SLC4A1AP,
SLC4A8, SLC52A2, SLC5A6, SLC66A1, SLC66A3, SLC68A1, SLC6A4, SLC6A6, SLC71A1, SLC71A2, SLC71A3P, SLC9A2, SLC9A3-OT1, SLC9A5, SLF1, SLF2, SLFN5, SLIRP-OT1, SLK, SLX9, SMAD2, SMAD3, SMAD4, SMAD7, SMARCA1,
SMARCD1, SMARCE1, SMC2, SMC3, SMCO1, SMG6, SMG7, SMG9, SMIM10L2B, SMIM13, SMIM15, SMIM26, SMIM43, SMIM7, SMOX, SMPD1, SMPD2, SMU1, SMUG1, SMURF2, SMYD2, SMYD4, SNAP23, SNAP29, SNHG10,
SNHG4, SNORA10, SNORA13, SNORA14B, SNORA16A, SNORA17A, SNORA17B, SNORA21, SNORA24, SNORA3A, SNORA44, SNORA48, SNORA50C, SNORA61, SNORA63, SNORA64, SNORA65, SNORA71D, SNORA78, SNORA7A, SNORA80B, SNORA81, SNORA84, SNORA9, SNORD110,
SNORD12, SNORD12C, SNORD139, SNORD16, SNORD18A, SNORD1B, SNORD1C, SNORD2, SNORD25, SNORD26, SNORD30, SNORD36A, SNORD38A, SNORD44, SNORD45A, SNORD45C, SNORD46, SNORD48, SNORD49B, SNORD4A, SNORD50B, SNORD54, SNORD55, SNORD59A, SNORD65,
SNORD68, SNORD72, SNORD76, SNORD78, SNORD80, SNORD87, SNORD88C, SNPH, SNRNP200, SNRNP40, SNRPA, SNRPC, SNRPD2, SNRPD3, SNTB2, SNX11, SNX14, SNX17, SNX21, SNX22, SNX24, SNX25, SNX30, SOCS4, SORT1,
SOS1, SOS2, SOWAHD, SOX12, SOX13, SOX18, SOX5, SP1, SP110, SP140L, SP2, SP3, SP8, SP9, SPA17, SPAG16, SPAG17, SPAG4, SPAG5, SPAG5-AS1, SPAG9, SPAST, SPATA2, SPATA20, SPATA24,
SPATA33, SPATA4, SPATA6, SPATA7, SPATS1, SPATS2, SPCS1, SPEF1, SPEF2, SPEN-AS1, SPHK2, SPIN2B, SPIN3, SPINDOC, SPINK4, SPINT1, SPIRE2, SPMIP4, SPN, SPNS1, SPO11, SPOCD1, SPOPL, SPPL2A, SPPL2B,
SPRED1, SPRYD3, SPRYD7, SPTAN1, SPTBN1, SQSTM1, SRCAP, SRCIN1, SRD5A3, SREK1IP1, SRGAP3, SRM, SRP14, SRP54, SRPRA, SRR, SRRM1, SRRM2, SRSF11, SRSF6, SRSF8, SRSF9, SS18L1, SS18L2, SSBP1,
SSH2, SSNA1, SSR4, SSTR2, SSX3, ST3GAL1, ST3GAL3, ST3GAL4, ST6GALNAC3, ST7, ST7-OT4, ST8SIA4, STAG1, STAG3L2, STAG3L3, STAG3L4, STARD5, STARD7, STARD9, STAT2, STAT5A, STAT6, STAU2, STEAP2, STK11,
STK11IP, STK35, STK36, STK39, STK40, STON1-GTF2A1L, STPG2, STRADA, STRADB, STRIP1, STRN, STRN3, STT3A, STUB1, STX10, STX11, STX3, STX4, STX8, STXBP2, SUCO, SUDS3, SUGP2, SUGT1, SUGT1P1,
SULT1A2, SULT1C4, SUMO3, SUN1, SUOX, SUPT16H, SUPT5H, SUPT6H, SUPT7L, SUPV3L1, SURF1, SURF2, SUZ12, SUZ12P1, SVBP, SWI5, SWSAP1, SWT1, SYCE2, SYCP2L, SYDE2, SYN1, SYNCRIP, SYNGAP1, SYNGR1,
SYNM, SYNPO2, SYPL1, SYPL2, SYT10, SYT2, SYT3, SYT7, SYVN1, SZT2, TAB2, TACC3, TADA2A, TADA3, TAF10, TAF2, TAF3, TAF4, TAF5L, TAF6, TAF7, TAF9, TAF9B, TAFA2, TAL1,
TANC1, TANGO6, TAPT1, TAPT1-AS1, TARBP1, TARBP2, TASOR, TASP1, TATDN1, TAX1BP3, TBC1D24, TBC1D32, TBC1D7, TBC1D8, TBC1D8B, TBC1D9B, TBCB, TBCC, TBCCD1, TBCD, TBCE, TBL3, TBX1, TBX3, TBX6,
TCAF1, TCAF2, TCAIM, TCEAL5, TCEANC, TCF25, TCF7, TCL1A, TCN2, TCP11L1, TCP11L2, TCTA, TCTN1, TDG, TDRP, TEC, TECPR1, TECPR2, TEDC2, TEF, TEFM, TEKT3, TEKT4P2, TEN1, TEN1-CDK3,
TENT4B, TENT5A, TENT5B, TEP1, TERF1, TERT, TESK1, TESMIN, TET1, TEX11, TEX9, TFAP2A, TFB1M, TFCP2L1, TFIP11, TFPT, TGFA, TGFBR1, TGFBR3, TGFBRAP1, TGIF2-RAB5IF, TGOLN2, THADA, THAP1, THAP10,
THAP11, THAP12, THAP2, THAP4, THAP5, THAP6, THAP7, THAP7-AS1, THAP8, THEM4, THOC1, THOC5, THOC6, THOC7, THPO, THRAP3, THRB, THYN1, TICAM1, TIGD3, TIGD7, TIMELESS, TIMM10, TIMM10B, TIMM13,
TIMM17A, TIMM17B, TIMM29, TIMM50, TIMM8B, TIMM9, TINF2, TIPARP-AS1, TIPE2, TIPIN, TKTL2, TLCD2, TLCD4-RWDD3, TLE2, TLE5, TLK1, TLK2, TLL2, TLNRD1, TLR3, TLR5, TM2D1, TM6SF1, TMA7, TMCC1,
TMCO1, TMCO4, TMED5, TMEFF1, TMEM107, TMEM108, TMEM109, TMEM11, TMEM116, TMEM117, TMEM123, TMEM126B, TMEM127, TMEM128, TMEM129, TMEM130, TMEM131, TMEM132A, TMEM135, TMEM138, TMEM139, TMEM140, TMEM147, TMEM14A, TMEM14B,
TMEM151B, TMEM161B, TMEM164, TMEM167B, TMEM169, TMEM17, TMEM170B, TMEM179B, TMEM183A, TMEM183BP, TMEM185B, TMEM201, TMEM205, TMEM208, TMEM219, TMEM221, TMEM229B, TMEM230, TMEM232, TMEM243, TMEM248, TMEM25, TMEM250, TMEM253, TMEM255B,
TMEM256, TMEM256-PLSCR3, TMEM258, TMEM267, TMEM273, TMEM37, TMEM45A, TMEM47, TMEM50A, TMEM52, TMEM53, TMEM54, TMEM59L, TMEM60, TMEM63A, TMEM67, TMEM74, TMEM86A, TMEM87B, TMEM8B, TMEM91, TMEM97, TMEM98, TMEM9B, TMPPE,
TMPRSS11F, TMSB15A, TMTC2, TMTC3, TMTC4, TMUB1, TMX2, TMX2-CTNND1, TNFAIP1, TNFAIP3, TNFAIP8, TNFAIP8L2-SCNM1, TNFRSF10A, TNFRSF10A-DT, TNFRSF19, TNFSF10, TNIK, TNKS, TNRC18, TNRC6A, TNRC6B, TOB1, TOE1, TOLLIP, TOM1L2,
TOMM20L, TONSL, TOP2B, TOP3A, TOPBP1, TOR1AIP1, TOR4A, TOX, TP53BP1, TP53INP1, TP53INP2, TP53TG1, TP73, TPCN1, TPD52, TPGS1, TPGS2, TPMT, TPPP3, TPR, TPRG1L, TPRN, TPST1, TRADD, TRAF3,
TRAF5, TRAK2, TRAPPC11, TRAPPC2B, TRAPPC2L, TRAPPC4, TRAPPC8, TRERF1, TRIAP1, TRIB3, TRIM13, TRIM28, TRIM32, TRIM35, TRIM41, TRIM47, TRIM58, TRIM61, TRIM7, TRIM8, TRIP11, TRIP12, TRIP4, TRMT10A, TRMT13,
TRMT1L, TRMT5, TRMT61A, TROAP, TRPC3, TRPC4, TSC2, TSEN34, TSG101, TSGA10, TSHZ2, TSLIG2, TSNAX, TSNAX-DISC1, TSPAN15, TSPAN32, TSPAN33, TSPAN9, TSPEAR-AS1, TSPO, TSPYL1, TSR1, TSR3, TST, TTC13,
TTC19, TTC21A, TTC22, TTC23, TTC23L, TTC29, TTC3, TTC31, TTC32, TTC39B, TTC8, TTC9, TTF1, TTF2, TTLL1, TTLL11, TTLL13, TTLL7, TTPAL, TTYH3, TUBA1B, TUBA4B, TUBB2A, TUBB4A, TUBD1,
TUBGCP2, TUBGCP4, TUBGCP6, TUFT1, TULP2, TUT4, TVP23B, TWF2, TWNK, TXLNA, TXLNG, TXNDC17, TXNL4B, TYK2, TYMS, TYW1, TYW5, U2AF1, UBA6, UBA7, UBAC2, UBC, UBE2A, UBE2B, UBE2D3,
UBE2D4, UBE2E1, UBE2E2, UBE2E3, UBE2G2, UBE2H, UBE2V2, UBE2W, UBE3B, UBE3C, UBL5, UBLCP1, UBN2, UBR4, UBTD2, UBXN11, UCKL1, UEVLD, UFL1, UFM1, UFSP2, UGDH, UGT8, ULBP2, ULBP3,
ULK1, ULK3, UMPS, UNC93B1, UNK, UPF2, UPF3A, UPF3B, UPP1, UQCC1, UQCC2, UQCR10, UQCR11, UQCRC2, URB1, URB1-DT, URGCP, URGCP-MRPS24, UROS, USH1C, USH1G, USO1, USP11, USP13, USP18,
USP25, USP27X, USP31, USP35, USP4, USP46, USP49, USP5, USP51, USPL1, UTP15, UTP18, UTP20, UTP25, UTP4, UTS2B, VAMP1, VAMP3, VAMP4, VASH2, VASN, VAV2, VAX2, VCF1, VCF2,
VCL, VCPKMT, VDAC1, VDAC2, VDR, VEZT, VGLL4, VPS11, VPS13B, VPS13C, VPS26B, VPS28, VPS33A, VPS35, VPS35L, VPS37C, VPS37D, VPS4B, VPS50, VPS53, VSIG10, VSIR, VSNL1, VTI1A, VTI1B,
VTRNA1-1, VTRNA1-2, VTRNA1-3, VWA1, VWA5A, VWDE, WARS2, WASF3, WASH2P, WASHC2A, WASHC2C, WASHC2EP, WASHC5, WBP11, WBP2, WBP4, WDFY3, WDFY3-AS2, WDHD1, WDPCP, WDR11, WDR19, WDR20, WDR26, WDR3,
WDR37, WDR38, WDR5, WDR54, WDR59, WDR7, WDR70, WDR73, WDR74, WDR77, WDR83OS, WFIKKN1, WFS1, WHAMMP2, WHAMMP3, WIPF1, WIPI1, WIZ, WNK4, WNT10B, WNT11, WNT4, WNT9A, WSB2, WSCD2,
WT1-AS, WTAP, WWC2, WWC2-AS2, WWP1, XKR8, XPC, XPO5, XTBD1, XXYLT1, YAE1, YBEY, YIF1A, YIPF1, YIPF2, YIPF6, YJU2, YPEL2, YTHDF3, YWHAH-AS1, YWHAQ, YY1AP1, ZBED5, ZBED8, ZBTB1,
ZBTB16, ZBTB20, ZBTB3, ZBTB37, ZBTB42, ZBTB44, ZBTB45, ZBTB6, ZC2HC1A, ZC3H11A, ZC3H12C, ZC3H18, ZC3H3, ZC3H8, ZC4H2, ZCCHC12, ZCCHC14, ZCCHC17, ZCCHC18, ZCCHC2, ZCCHC24, ZCWPW1, ZDBF2, ZDHHC12, ZDHHC14,
ZDHHC16, ZDHHC21, ZDHHC23, ZDHHC3, ZDHHC4, ZDHHC7, ZDHHC8, ZDHHC8BP, ZFAND1, ZFAND2B, ZFAND3, ZFAT, ZFHX3, ZFP30, ZFP36, ZFP37, ZFP41, ZFP64, ZFP69, ZFPL1, ZFTA, ZFTRAF1, ZFX, ZFYVE26, ZFYVE9,
ZGPAT, ZGRF1, ZIC5, ZKSCAN2, ZKSCAN5, ZKSCAN8, ZMAT1, ZMIZ1, ZMIZ2, ZMYM5, ZNF10, ZNF133, ZNF134, ZNF142, ZNF155, ZNF16, ZNF165, ZNF174, ZNF177, ZNF18, ZNF184, ZNF189, ZNF2, ZNF20, ZNF200,
ZNF213, ZNF219, ZNF221, ZNF223, ZNF225, ZNF226, ZNF230, ZNF233, ZNF248, ZNF250, ZNF260, ZNF266, ZNF271P, ZNF284, ZNF285, ZNF286A, ZNF286B, ZNF287, ZNF300, ZNF317, ZNF318, ZNF322, ZNF324B, ZNF331, ZNF333,
ZNF334, ZNF335, ZNF33B, ZNF346, ZNF354B, ZNF391, ZNF397, ZNF408, ZNF41, ZNF414, ZNF419, ZNF420, ZNF428, ZNF431, ZNF432, ZNF433, ZNF438, ZNF442, ZNF444, ZNF446, ZNF451, ZNF461, ZNF467, ZNF473, ZNF48,
ZNF484, ZNF490, ZNF491, ZNF493, ZNF501, ZNF503, ZNF503-AS2, ZNF510, ZNF517, ZNF518A, ZNF519, ZNF521, ZNF527, ZNF528, ZNF540, ZNF544, ZNF546, ZNF547, ZNF557, ZNF559-ZNF177, ZNF561, ZNF563, ZNF564, ZNF566, ZNF571,
ZNF573, ZNF574, ZNF575, ZNF576, ZNF579, ZNF582, ZNF584, ZNF585A, ZNF585B, ZNF587, ZNF613, ZNF614, ZNF620, ZNF622, ZNF623, ZNF628, ZNF629, ZNF630, ZNF639, ZNF641, ZNF658, ZNF664, ZNF664-FAM101A, ZNF677, ZNF687, ZNF688,
ZNF69, ZNF697, ZNF70, ZNF700, ZNF702P, ZNF709, ZNF710, ZNF717, ZNF718, ZNF74, ZNF740, ZNF75A, ZNF764, ZNF77, ZNF771, ZNF775, ZNF781, ZNF782, ZNF783, ZNF784, ZNF785, ZNF787, ZNF79, ZNF790, ZNF791,
ZNF8, ZNF804B, ZNF815P, ZNF837, ZNF84, ZNF843, ZNF879, ZNF890P, ZNFX1, ZNHIT1, ZNHIT3, ZNRF2P1, ZNRF3, ZP3, ZRANB3, ZSCAN16, ZSCAN2, ZSCAN20, ZSCAN21, ZSCAN23, ZSCAN25, ZSCAN30, ZSWIM2, ZSWIM3, ZSWIM4,
ZSWIM5, ZSWIM6, ZYX, ZZZ3
